Organism: Homo sapiens
Source: Harmonizome dataset Pathway Commons Protein-Protein Interactions
Set type: interacting protein
Association: protein-protein associations from low-throughput or high-throughput protein-protein interaction data
Measurement: association by data aggregation

Genes (30):
- APP (amyloid beta precursor protein)
- CCNK (cyclin K)
- CHRM2 (cholinergic receptor muscarinic 2)
- CHRM4 (cholinergic receptor muscarinic 4)
- CTBP2 (C-terminal binding protein 2)
- ELAVL1 (ELAV like RNA binding protein 1)
- FHL5 (four and a half LIM domains 5)
- GNAI1 (G protein subunit alpha i1)
- GNAI2 (G protein subunit alpha i2)
- GNAI3 (G protein subunit alpha i3)
- GNAO1 (G protein subunit alpha o1)
- GNAT2 (G protein subunit alpha transducin 2)
- GRM2 (glutamate metabotropic receptor 2)
- GRM3 (glutamate metabotropic receptor 3)
- IKBKG (inhibitor of nuclear factor kappa B kinase regulatory subunit gamma)
- KDM1A (lysine demethylase 1A)
- KXD1 (KxDL motif containing 1)
- PRKAB2 (protein kinase AMP-activated non-catalytic subunit beta 2)
- PSMA3 (proteasome 20S subunit alpha 3)
- PSMC3 (proteasome 26S subunit, ATPase 3)
- SLC38A2 (solute carrier family 38 member 2)
- SNAP23 (synaptosome associated protein 23)
- SNAP25 (synaptosome associated protein 25)
- SNX3 (sorting nexin 3)
- SUV39H1 (SUV39H1 histone lysine methyltransferase)
- TAF6L (TATA-box binding protein associated factor 6 like)
- TBK1 (TANK binding kinase 1)
- TNFRSF21 (TNF receptor superfamily member 21)
- UBD (ubiquitin like modifier D)
- VAMP2 (vesicle associated membrane protein 2)

Gene set: STX11
syntaxin 11. This gene encodes a member of the syntaxin family. Syntaxins have been implicated in the targeting and fusion of intracellular transport vesicles. This family member may regulate protein transport among late endosomes and the trans-Golgi network. Mutations in this gene have been associated with familial hemophagocytic lymphohistiocytosis. [provided by RefSeq, Jul 2008] (NCBI Entrez Gene Database, 8676)
Link: http://www.ncbi.nlm.nih.gov/gene/8676
